GO term: extrinsic component of mitochondrial outer membrane
Species: Saccharomyces cerevisiae S288C
Database: Gene Ontology annotations
Description: The component of a mitochondrial outer membrane consisting of gene products and protein complexes that are loosely bound to one of its surfaces, but not integrated into the hydrophobic region.
Identifier: GO:0031315
Parent terms: is a extrinsic component of organelle membrane; part of mitochondrial outer membrane
Aspect: cellular component
Evidence codes: IDA direct assay

Genes annotated directly (1):
- CAB5 (putative dephospho-CoA kinase): located in, IDA PMID:28357284
